GO term: mating projection tip
Species: Saccharomyces cerevisiae S288C
Database: Gene Ontology annotations
Description: The apex of the mating projection in unicellular fungi exposed to mating pheromone; site of polarized growth.
Identifier: GO:0043332
Parent terms: is a site of polarized growth; is a cell tip; part of mating projection
Child terms with annotated genes: mating projection tip membrane (4)
Aspect: cellular component
Evidence codes: HDA high-throughput direct assay; IBA biological aspect of ancestor; IDA direct assay; IEA electronic annotation

Genes annotated directly (121):
- ABP1 (Abp1p): located in, HDA PMID:19053807
- ABP140 (tRNA(Thr) (cytosine(32)-N(3))-methyltransferase): located in, HDA PMID:19053807
- AIM21 (Aim21p): located in, HDA PMID:19053807
- AIP1 (Aip1p): located in, HDA PMID:19053807
- ARK1 (serine/threonine protein kinase ARK1): located in, HDA PMID:19053807
- AXL1 (Axl1p): located in, IDA PMID:12176366
- BCK1 (mitogen-activated protein kinase kinase kinase BCK1): located in, HDA PMID:19053807
- BEM1 (phosphatidylinositol-3-phosphate-binding protein BEM1): is active in, IBA | located in, HDA PMID:19053807
- BEM2 (GTPase-activating protein BEM2): located in, IDA PMID:17914457
- BEM3 (GTPase-activating protein BEM3): located in, IDA PMID:17914457; HDA PMID:19053807
- BIK1 (Bik1p): located in, IDA PMID:16380440
- BIL1 (Bil1p): located in, HDA PMID:19053807
- BIL2 (Bil2p): is active in, IDA (existence starts and ends during response to pheromone triggering conjugation with cellular fusion) PMID:38656798
- BNI1 (formin BNI1): is active in, IDA (existence starts and ends during response to pheromone triggering conjugation with cellular fusion) PMID:38656798; IBA | located in, HDA PMID:19053807; IDA PMID:9082982
- BNR1 (formin BNR1): is active in, IBA
- BOI1 (Boi1p): located in, HDA PMID:19053807
- BSP1 (Bsp1p): located in, HDA PMID:19053807
- BUD6 (formin-mediated actin nucleation enhancer): located in, HDA PMID:19053807; IDA PMID:9082982
- BZZ1 (Bzz1p): located in, HDA PMID:19053807
- CAP1 (Cap1p): located in, HDA PMID:19053807
- CAP2 (F-actin-capping protein subunit beta): located in, HDA PMID:19053807
- CAR1 (arginase): located in, HDA PMID:19053807
- CBK1 (serine/threonine protein kinase CBK1): located in, IDA PMID:11747810; HDA PMID:19053807
- CCW12 (Ccw12p): located in, IDA PMID:21320323
- CDC10 (septin CDC10): located in, HDA PMID:19053807
- CDC11 (septin CDC11): located in, HDA PMID:19053807
- CDC24 (Rho family guanine nucleotide exchange factor CDC24): is active in, IBA | located in, IDA PMID:10087263
- CDC42 (Rho family GTPase CDC42): located in, IDA PMID:22832273; IDA PMID:8167411
- CDC48 (AAA family ATPase CDC48): located in, HDA PMID:19053807
- CDC55 (protein phosphatase 2A regulatory subunit CDC55): located in, IDA PMID:12388751
- CHS3 (chitin synthase CHS3): located in, HDA PMID:19053807
- CHS5 (Chs5p): located in, HDA PMID:19053807
- CMD1 (calmodulin): located in, IDA PMID:1639847
- EDE1 (Ede1p): located in, HDA PMID:19053807
- END3 (End3p): located in, HDA PMID:19053807
- ENT1 (epsin): located in, HDA PMID:19053807
- ENT2 (epsin): located in, HDA PMID:19053807
- EXO70 (GTP-Rho binding exocyst subunit EXO70): located in, HDA PMID:19053807
- EXO84 (exocyst subunit EXO84): located in, HDA PMID:19053807
- FAR1 (cyclin-dependent protein serine/threonine kinase inhibiting protein FAR1): located in, IDA PMID:14988725
- FIG1 (Fig1p): is active in, IBA | located in, IDA PMID:12374868
- FPK1 (serine/threonine protein kinase FPK1): located in, IDA PMID:25378585
- FUS1 (Fus1p): located in, IDA PMID:12374868; HDA PMID:19053807; IDA PMID:3302672
- FUS2 (Fus2p): located in, IDA PMID:7559752
- FUS3 (mitogen-activated serine/threonine-protein kinase FUS3): located in, IDA PMID:11781566; IDA PMID:17952059
- GIC1 (Gic1p): located in, IDA PMID:9367980
- GIC2 (Gic2p): located in, IDA PMID:9367980
- GSR1 (Gsr1p): located in, HDA PMID:19053807
- GYP5 (GTPase-activating protein GYP5): located in, IDA PMID:35134079
- HYM1 (Hym1p): located in, IDA PMID:12972564
- INP52 (phosphatidylinositol-3-/phosphoinositide 5-phosphatase INP52): located in, HDA PMID:19053807
- KAR9 (Kar9p): is active in, IBA | located in, IDA PMID:9442113
- KEL1 (Kel1p): located in, HDA PMID:19053807; IDA PMID:9786949
- KEL2 (Kel2p): located in, HDA PMID:19053807; IDA PMID:9786949
- KIC1 (putative serine/threonine protein kinase KIC1): located in, IDA PMID:12972564
- LAS17 (actin-binding protein LAS17): located in, HDA PMID:19053807
- LRG1 (GTPase-activating protein LRG1): located in, IDA PMID:15514049
- LSG1 (ribosome biogenesis GTPase LSG1): located in, HDA PMID:19053807
- MDR1 (GTPase-activating protein MDR1): located in, IDA PMID:35134079
- MID2 (Mid2p): located in, HDA PMID:19053807
- MKK1 (mitogen-activated protein kinase kinase MKK1): located in, IDA PMID:12361575; IEA
- MKK2 (putative mitogen-activated protein kinase kinase MKK2): located in, IDA PMID:12361575; IEA
- MOB2 (Mob2p): located in, IDA PMID:11747810
- MSB3 (Rab GTPase-activating protein MSB3): located in, IDA PMID:35134079; IEA
- MSB4 (Rab GTPase-activating protein MSB4): located in, IDA PMID:35134079; IEA
- MYO2 (myosin 2): located in, HDA PMID:19053807; IDA PMID:8188749
- MYO5 (myosin 5): located in, HDA PMID:19053807
- PAL1 (Pal1p): located in, HDA PMID:19053807
- PAN1 (actin cytoskeleton-regulatory complex protein PAN1): located in, HDA PMID:19053807
- PEA2 (Pea2p): located in, HDA PMID:19053807; IDA (existence overlaps response to pheromone triggering conjugation with cellular fusion) PMID:8909546
- POP2 (CCR4-NOT core DEDD family RNase subunit POP2): located in, HDA PMID:19053807
- PRK1 (serine/threonine protein kinase PRK1): located in, HDA PMID:19053807
- PRM1 (pheromone-regulated protein PRM1): is active in, IBA | located in, IDA PMID:11062271; IEA
- PRM6 (pheromone-regulated K(+) transporter PRM6): located in, IDA PMID:23204190
- PXL1 (Pxl1p): located in, IDA PMID:14767053
- RGD1 (GTPase-activating protein RGD1): located in, HDA PMID:19053807
- RHO1 (Rho family GTPase RHO1): located in, IDA PMID:12660244
- ROM2 (Rho family guanine nucleotide exchange factor ROM2): located in, IDA PMID:9348527
- RVS161 (amphiphysin-like protein RVS161): is active in, IBA | located in, HDA PMID:19053807
- RVS167 (amphiphysin): is active in, IBA | located in, IDA PMID:10393809; HDA PMID:19053807
- SAC6 (fimbrin): located in, HDA PMID:19053807
- SEC10 (exocyst subunit SEC10): located in, HDA PMID:19053807
- SEC15 (Rab GTPase-binding exocyst subunit SEC15): located in, HDA PMID:19053807
- SEC18 (AAA family ATPase SEC18): located in, HDA PMID:19053807
- SEC2 (guanine nucleotide exchange factor SEC2): located in, HDA PMID:19053807
- SEC3 (GTP-Rho binding exocyst subunit SEC3): located in, HDA PMID:19053807; IDA PMID:9491896
- SEC31 (Sec31p): located in, HDA PMID:19053807
- SEC4 (Rab family GTPase SEC4): located in, IDA PMID:22832273
- SEC5 (exocyst subunit SEC5): located in, HDA PMID:19053807
- SEC6 (SNARE-binding exocyst subunit SEC6): located in, HDA PMID:19053807
- SEC8 (exocyst subunit SEC8): located in, HDA PMID:19053807
- SFB3 (Sfb3p): located in, HDA PMID:19053807
- SHM2 (glycine hydroxymethyltransferase SHM2): located in, HDA PMID:19053807
- SHO1 (osmosensor SHO1): located in, IDA PMID:12374868
- SHR3 (Shr3p): located in, HDA PMID:19053807
- SHS1 (septin SHS1): located in, HDA PMID:19053807
- SLA1 (cytoskeletal protein-binding protein SLA1): located in, HDA PMID:19053807
- SLA2 (Sla2p): located in, HDA PMID:19053807
- SLG1 (Slg1p): located in, HDA PMID:19053807
- SLT2 (mitogen-activated serine/threonine-protein kinase SLT2): located in, IDA (existence overlaps response to pheromone triggering conjugation with cellular fusion) PMID:12361575
- SMI1 (Smi1p): located in, HDA PMID:19053807
- SMY1 (Smy1p): located in, HDA PMID:19053807; IDA PMID:8188749
- SOG2 (Sog2p): located in, IDA PMID:12972564
- SPA2 (Spa2p): is active in, IBA | located in, IDA PMID:2647769; IDA PMID:9214378
- SPH1 (Sph1p): is active in, IBA
- SRO7 (Rab GTPase-binding protein SRO7): located in, IDA PMID:22832273
- SRV2 (adenylate cyclase-binding protein): located in, HDA PMID:19053807
- STE20 (mitogen-activated protein kinase kinase kinase kinase STE20): located in, IDA PMID:9003780
- STE5 (Ste5p): located in, IDA PMID:11781566; IDA PMID:17952059
- STE6 (ATP-binding cassette a-factor transporter STE6): located in, IDA PMID:12374868; IDA PMID:7679674
- STE7 (mitogen-activated protein kinase kinase STE7): located in, IDA PMID:11781566; IDA PMID:17952059
- SYP1 (Syp1p): located in, HDA PMID:19053807
- TAO3 (Tao3p): located in, IDA PMID:12972564
- TDA2 (Tda2p): located in, HDA PMID:19053807
- TPD3 (protein phosphatase 2A structural subunit TPD3): located in, IDA PMID:12388751
- TWF1 (twinfilin TWF1): is active in, IBA | located in, HDA PMID:19053807
- VRP1 (Vrp1p): located in, HDA PMID:19053807
- WSC2 (Wsc2p): located in, HDA PMID:19053807
- WSC3 (Wsc3p): located in, HDA PMID:19053807
- YCR043C (uncharacterized protein): located in, HDA PMID:19053807
- ZRG8 (Zrg8p): located in, IDA PMID:15972461

Further genes annotated to more specific terms (3):
DNF2, DNF1, DNF3
